WASH complex
Danio rerio, Gene Ontology annotations

A protein complex that localizes at the surface of endosomes, where it recruits and activates the Arp2/3 complex to induce actin polymerization. In human, the WASH complex is composed of F-actin-capping protein subunits alpha and beta, WASH1, FAM21, KIAA1033, KIAA0196 and CCDC53.

Identifier: GO:0071203
Parent terms: is a protein-containing complex; part of cytoplasm
Aspect: cellular component
Evidence codes: IBA biological aspect of ancestor; IEA electronic annotation; ISS sequence or structural similarity

Genes annotated directly (4):
- washc4 (WASH complex subunit 4): part of, IEA; IBA
- washc3 (WASH complex subunit 3): part of, IEA; ISS; IBA
- washc1 (WASH complex subunit 1): part of, IEA; ISS; IBA
- washc5 (WASH complex subunit 5): part of, IEA; ISS; IBA
